Organism: Arabidopsis thaliana
Source: miEAA, GO Annotations indirect mature

microRNAs (3):
ath-miR160a-5p, ath-miR160b, ath-miR160c-5p

microRNA set: response to carbohydrate (GO:0009743)
